microRNA set: mir-1199
Species: Homo sapiens
Database: miEAA, miRBase Family precursor

microRNAs (1):
hsa-mir-1199
